Organism: Mus musculus
Source: singleCellBase
Tissue: Endoderm cells

Markers, PMID 33106598 (3):
Cdx1, Cdx2, Cdx4

Markers, PMID 33106598 (2):
Apoc2, Cubn

Cell type: Endoderm cells, Endoderm cells
Subtypes: Posterior endoderm; Yolk sac endoderm
Papers: Single-cell patterning and axis characterization in the murine and human definitive endoderm
